Noonan syndrome
Homo sapiens, Alliance of Genome Resources disease annotations

A RASopathy that is characterized by mildly unusual facial features, short stature, heart defects, bleeding problems, skeletal malformations, and many other signs and symptoms.

Identifier: DOID:3490
Synonyms: familial Turner syndrome; female pseudo Turner syndrome; male Turner's syndrome; Male Turner Syndrome; Noonan's syndrome; Noonan Ehmke Syndrome
Parent terms: is a monogenic disease; is a RASopathy; is a congenital heart disease; is a connective tissue disease; is a Craniofacial Abnormalities
Child terms with annotated genes: Noonan syndrome 1 (2); Noonan syndrome 2 (1); Noonan syndrome 3 (3); Noonan syndrome 4 (1); Noonan syndrome 5 (1); Noonan syndrome 6 (1); Noonan syndrome 7 (1); Noonan syndrome 8 (1); Noonan syndrome 9 (1); Noonan syndrome 10 (1); neurofibromatosis-Noonan syndrome (1); Noonan syndrome 13 (1); Noonan syndrome 11 (1); Noonan syndrome 12 (1); Noonan Like Syndrome (2)
Evidence codes: IAGP association of genotype and phenotype; IEA electronic annotation; IEP expression pattern

Associated genes (18):
- PTPN11 (protein tyrosine phosphatase non-receptor type 11): implicated via orthology, IEA based on csw (Dme) | implicated, IAGP PMID:11992261; IAGP PMID:15996221
- IGFALS (insulin like growth factor binding protein acid labile subunit): marker, IEP PMID:16263833
- KAT6B (lysine acetyltransferase 6B): implicated via orthology, IEA based on Kat6b (Mmu)
- KRAS (KRas proto-oncogene, GTPase): implicated, IAGP PMID:16474405
- RASA2 (RAS p21 protein activator 2): implicated, IAGP PMID:25049390
- SPRED2 (sprouty related EVH1 domain containing 2): implicated, IAGP
- PLG (plasminogen): marker, IEP PMID:20686427
- PTPN6 (protein tyrosine phosphatase non-receptor type 6): implicated via orthology, IEA based on csw (Dme)
- SERPINE1 (serpin family E member 1): marker, IEP PMID:20686427
- F11 (coagulation factor XI): marker, IEP PMID:3354599
- RAF1 (Raf-1 proto-oncogene, serine/threonine kinase): implicated, IAGP PMID:20052757; IAGP PMID:17603482; IAGP PMID:17603483
- IGF1 (insulin like growth factor 1): marker, IEP PMID:16263833
- CBL (Cbl proto-oncogene): implicated via orthology, IEA based on cbl (Dre)
- LZTR1 (leucine zipper like post translational regulator 1): implicated, IAGP PMID:31825158; IAGP PMID:30872527 | implicated via orthology, IEA based on lztr1 (Dre)
- APAF1 (apoptotic peptidase activating factor 1): implicated via orthology, IEA based on Apaf1 (Mmu)
- PLAT (plasminogen activator, tissue type): marker, IEP PMID:20686427
- RIT1 (Ras like without CAAX 1): implicated, IAGP PMID:25049390; IAGP PMID:26714497; IAGP PMID:26757980
- SOS1 (SOS Ras/Rac guanine nucleotide exchange factor 1): implicated, IAGP PMID:20683980

Further genes annotated to more specific terms (10):
- NRAS (NRAS proto-oncogene, GTPase)
- NF1 (neurofibromin 1)
- SOS2 (SOS Ras/Rho guanine nucleotide exchange factor 2)
- RRAS2 (RAS related 2)
- SHOC2 (SHOC2 leucine rich repeat scaffold protein)
- HRAS (HRas proto-oncogene, GTPase)
- PPP1CB (protein phosphatase 1 catalytic subunit beta)
- MAPK1 (mitogen-activated protein kinase 1)
- MRAS (muscle RAS oncogene homolog)
- BRAF (B-Raf proto-oncogene, serine/threonine kinase)
